# tRNA re-export from nucleus

Organism: Dictyostelium discoideum
Source: Gene Ontology annotations
Aspect: biological process
Evidence codes: IBA biological aspect of ancestor; IEA electronic annotation

The directed movement from the nucleus to the cytoplasm of a tRNA that was previously exported to the cytoplasm and then imported back into the nucleus. The processes of primary tRNA export and secondary export (re-export) can be distinguished because in organisms in which tRNA splicing occurs in the cytoplasm, the export of a mature tRNA must occur by re-export.

Genes annotated directly (1):
- xpot (armadillo-like helical domain-containing protein): involved in, IEA; IBA

Identifier: GO:0071528
Synonyms: tRNA reexport from nucleus
Parent terms: is a tRNA export from nucleus
